Organism: Danio rerio
Source: Alliance of Genome Resources curated wild-type expression (part 3 of 4)
Aspect: zebrafish anatomy
Further genes annotated only to more specific terms: 888

Genes expressed here, continued:
- mdkb: (Pharyngula:Prim-5, RNA in situ); (Pharyngula:Prim-5, RNA in situ) PMID:11133157; 8 more
- mecom: (Segmentation:20-25 somites, RNA in situ) PMID:16574097; (Segmentation:14-19 somites, RNA in situ) PMID:16574097; 3 more
- med12: (Pharyngula:Prim-5, RNA in situ) PMID:16344459
- med24: (Larval:Protruding-mouth, RNA in situ) PMID:16396911
- mef2aa: (Larval:Protruding-mouth, RNA in situ) PMID:20652955; (Hatching:Long-pec, RNA in situ) PMID:20652955
- mef2ca (myocyte enhancer factor 2ca): (Pharyngula:Prim-5, RNA in situ) PMID:20652955
- mef2cb: (Pharyngula:Prim-5, RNA in situ) PMID:20652955; (Hatching:Long-pec, RNA in situ) PMID:20652955
- mef2d: (Pharyngula:Prim-5, RNA in situ) PMID:20652955
- meis1b: (Pharyngula:Prim-5, RNA in situ) PMID:16934393
- meis2a: (Hatching:Long-pec, RNA in situ); (Pharyngula:High-pec, RNA in situ)
- meis2b: (Pharyngula:Prim-5, RNA in situ); (Pharyngula:Prim-15, RNA in situ); 4 more
- met: (Segmentation:20-25 somites, RNA in situ); (Hatching:Long-pec, RNA in situ) PMID:19035351; 2 more
- metrnla: (Segmentation:14-19 somites, RNA in situ); (Pharyngula:Prim-25, RNA in situ); 4 more
- mgll: (Pharyngula:Prim-25, RNA in situ); (Pharyngula:Prim-15, RNA in situ); 3 more
- midn: (Pharyngula:Prim-5, RNA in situ); (Segmentation:14-19 somites, RNA in situ); 4 more
- mir133b: (Pharyngula:Prim-5, RNA in situ) PMID:23285158
- mir92b: (Larval:Day 5, RNA in situ) PMID:17711588
- mkrn1: (Pharyngula:Prim-15, RNA in situ); (Pharyngula:Prim-25, RNA in situ)
- mkxb (mohawk homeobox b): (Pharyngula:Prim-5, RNA in situ)
- mmp23bb: (Pharyngula:High-pec, RNA in situ); (Pharyngula:Prim-15, RNA in situ); 2 more
- mns1: (Pharyngula:Prim-5, RNA in situ); (Segmentation:20-25 somites, RNA in situ); 1 more
- mpp2b: (Pharyngula:Prim-15, RNA in situ); (Segmentation:20-25 somites, RNA in situ); 3 more
- mpped2: (Pharyngula:Prim-15, RNA in situ); (Pharyngula:Prim-25, RNA in situ); 7 more
- msh6: (Pharyngula:Prim-25, RNA in situ); (Pharyngula:Prim-15, RNA in situ)
- msi2a: (Pharyngula:High-pec, RNA in situ); (Pharyngula:Prim-5, RNA in situ); 5 more
- msx1a: (Segmentation:20-25 somites, RNA in situ); (Segmentation:26+ somites, RNA in situ); 2 more
- mtr: (Pharyngula:Prim-5, RNA in situ); (Segmentation:26+ somites, RNA in situ); 1 more
- mxi1: (Segmentation:14-19 somites, RNA in situ)
- myh14: (Larval:Protruding-mouth, RNA in situ) PMID:23665442; (Segmentation:20-25 somites, RNA in situ) PMID:23665442; 1 more
- myo16: (Pharyngula:Prim-25, RNA in situ); (Pharyngula:Prim-15, RNA in situ)
- nap1l1: (Pharyngula:Prim-15, RNA in situ); (Segmentation:20-25 somites, RNA in situ); 5 more
- nars1: (Larval:Day 4, RNA in situ) PMID:34872004; (Hatching:Long-pec, RNA in situ) PMID:34872004; 2 more
- nav2b: (Pharyngula:Prim-15, RNA in situ); (Segmentation:26+ somites, RNA in situ); 3 more
- nav3: (Pharyngula:Prim-25, RNA in situ); (Pharyngula:Prim-5, RNA in situ); 3 more
- nbeaa: (Segmentation:20-25 somites, RNA in situ); (Segmentation:14-19 somites, RNA in situ); 2 more
- ncam1a: (Pharyngula:Prim-15, RNA in situ) PMID:11461158
- ncam1b: (Segmentation:20-25 somites, RNA in situ) PMID:11461158; (Pharyngula:Prim-25, RNA in situ); 7 more
- ncam2b: (Pharyngula:Prim-15, RNA in situ) PMID:11461158
- ncs1a (neuronal calcium sensor 1a): (Pharyngula:Prim-15, RNA in situ); (Pharyngula:Prim-25, RNA in situ)
- ncs1b: (Larval:Day 5, RNA in situ) PMID:15898063
- ndel1a: (Segmentation:10-13 somites, RNA in situ) PMID:17482883
- ndr2: (Segmentation:20-25 somites, RNA in situ) PMID:9698446; (Segmentation:20-25 somites, RNA in situ) PMID:17013396; 6 more
- ndrg3b: (Pharyngula:Prim-5, RNA in situ); (Segmentation:20-25 somites, RNA in situ); 1 more
- ndrg4: (Segmentation:20-25 somites, RNA in situ) PMID:18407257; (Pharyngula:Prim-15, RNA in situ) PMID:18407257; 2 more
- ndst3: (Pharyngula:Prim-5, RNA in situ) PMID:36503154
- necab1: (Larval:Protruding-mouth, RNA in situ) PMID:19035353; (Pharyngula:High-pec, RNA in situ); 2 more
- necab2: (Pharyngula:Prim-5, RNA in situ) PMID:35909444; (Larval:Day 4, RNA in situ) PMID:35909444; 1 more
- neo1a (neogenin 1a): (Hatching:Long-pec, RNA in situ) PMID:22214306; (Pharyngula:Prim-25, RNA in situ) PMID:12351191; 3 more
- nes: (Larval:Days 21-29, RNA in situ) PMID:17651502; (Larval:Day 4, RNA in situ) PMID:17651502; 3 more
- neurod1: (Hatching:Long-pec, RNA in situ); (Segmentation:14-19 somites, RNA in situ) PMID:9733104; 5 more
- neurod4: (Pharyngula:Prim-5, RNA in situ) PMID:22265871
- neurod6b: (Pharyngula:High-pec, RNA in situ); (Hatching:Long-pec, RNA in situ)
- neurog1: (Pharyngula:Prim-15, RNA in situ) PMID:21061380; (Pharyngula:Prim-15, RNA in situ); 30 more
- nherf1a: (Pharyngula:Prim-15, RNA in situ); (Pharyngula:Prim-25, RNA in situ); 6 more
- nifk: (Segmentation:26+ somites, RNA in situ); (Pharyngula:Prim-5, RNA in situ); 1 more
- nip7: (Pharyngula:Prim-5, RNA in situ); (Pharyngula:Prim-15, RNA in situ); 3 more
- nipblb: (Pharyngula:Prim-5, RNA in situ) PMID:24136230
- nkx1-2a: (Segmentation:26+ somites, RNA in situ); (Segmentation:20-25 somites, RNA in situ); 1 more
- nkx1-2b: (Segmentation:26+ somites, RNA in situ); (Pharyngula:High-pec, RNA in situ); 6 more
- nkx2-1: (Segmentation:10-13 somites, RNA in situ) PMID:24917502; (Pharyngula:Prim-5, RNA in situ) PMID:22728160; 6 more
- nkx2-9: (Pharyngula:Prim-5, RNA in situ) PMID:21115611; (Pharyngula:Prim-25, RNA in situ) PMID:17307034
- nkx2.2a: (Pharyngula:High-pec, RNA in situ) PMID:7600991; (Pharyngula:High-pec, RNA in situ); 23 more
- nkx2.4a: (Segmentation:26+ somites, RNA in situ) PMID:25520628
- nkx2.4b: (Pharyngula:Prim-5, RNA in situ) PMID:25520628; (Hatching:Long-pec, RNA in situ) PMID:22728160; 2 more
- nlgn1: (Hatching:Long-pec, RNA in situ) PMID:20034102; (Pharyngula:Prim-5, RNA in situ) PMID:20063411
- nlgn2a: (Hatching:Long-pec, RNA in situ) PMID:20034102; (Pharyngula:Prim-5, RNA in situ) PMID:20063411
- nlgn2b: (Larval:Day 5, RNA in situ) PMID:20034102; (Pharyngula:Prim-5, RNA in situ) PMID:20063411; 1 more
- nlgn3a (neuroligin 3a): (Larval:Protruding-mouth, RNA in situ) PMID:20034102; (Hatching:Long-pec, RNA in situ) PMID:20034102; 2 more
- nlgn3b (neuroligin 3b): (Hatching:Long-pec, RNA in situ) PMID:20034102; (Larval:Protruding-mouth, RNA in situ) PMID:20034102; 2 more
- nlgn4xa: (Larval:Protruding-mouth, RNA in situ) PMID:20034102; (Larval:Day 5, RNA in situ) PMID:20034102; 2 more
- nlgn4xb: (Larval:Protruding-mouth, RNA in situ) PMID:20034102; (Pharyngula:Prim-5, RNA in situ) PMID:20063411; 1 more
- nme5 (NME/NM23 family member 5): (Pharyngula:Prim-5, RNA in situ); (Segmentation:20-25 somites, RNA in situ); 1 more
- noc3l: (Pharyngula:Prim-15, RNA in situ); (Pharyngula:Prim-25, RNA in situ)
- nog1: (Hatching:Long-pec, RNA in situ) PMID:10491267
- nog2: (Segmentation:10-13 somites, RNA in situ) PMID:10491267
- nol4lb: (Segmentation:26+ somites, RNA in situ) PMID:26934290; (Segmentation:14-19 somites, RNA in situ) PMID:26934290; 2 more
- nolc1: (Segmentation:10-13 somites, RNA in situ) PMID:22295061
- nop14: (Pharyngula:High-pec, RNA in situ); (Pharyngula:Prim-25, RNA in situ); 5 more
- nos2a: (Larval:Protruding-mouth, immunohistochemistry) PMID:27064726
- nos2b: (Pharyngula:Prim-15, RNA in situ) PMID:18498112; (Segmentation:26+ somites, RNA in situ) PMID:18498112; 1 more
- notch1a (notch receptor 1a): (Pharyngula:Prim-15, RNA in situ) PMID:17199043
- noto: (Pharyngula:Prim-5, RNA in situ) PMID:16344459; (Segmentation:20-25 somites, RNA in situ) PMID:33197427
- npb: (Pharyngula:Prim-25, RNA in situ); (Segmentation:20-25 somites, RNA in situ); 5 more
- npffr1l1: (Adult, RT-PCR) PMID:33485851
- npffr1l2: (Adult, RT-PCR) PMID:33485851
- npffr1l3: (Adult, RT-PCR) PMID:33485851
- nptna: (Pharyngula:Prim-15, RNA in situ); (Segmentation:20-25 somites, RNA in situ); 3 more
- nptx1l: (Pharyngula:Prim-25, RNA in situ); (Pharyngula:Prim-15, RNA in situ)
- nptx2a: (Adult, RNA in situ) PMID:25466900
- npvf: (Adult, RT-PCR) PMID:33485851
- npy4r: (Pharyngula:High-pec, RNA in situ); (Hatching:Long-pec, RNA in situ)
- nr0b1: (Pharyngula:Prim-15, RNA in situ) PMID:16840536
- nr1i2: (Pharyngula:High-pec, RNA in situ); (Pharyngula:Prim-15, RNA in situ); 6 more
- nr2e1: (Pharyngula:High-pec, RNA in situ); (Larval:Protruding-mouth, RNA in situ); 11 more
- nr2e3: (Pharyngula:Prim-25, RNA in situ) PMID:17997606
- nr2f1a: (Hatching:Long-pec, RNA in situ) PMID:22836912; (Larval:Protruding-mouth, RNA in situ) PMID:22836912; 14 more
- nr2f1b: (Segmentation:14-19 somites, RNA in situ) PMID:26572615; (Pharyngula:Prim-25, RNA in situ) PMID:17997606; 10 more
- nr2f2: (Segmentation:14-19 somites, RNA in situ) PMID:22836912; (Pharyngula:High-pec, RNA in situ); 12 more
- nr2f5: (Larval:Protruding-mouth, RNA in situ); (Pharyngula:Prim-15, RNA in situ); 4 more
- nr2f6b: (Pharyngula:Prim-5, RNA in situ); (Segmentation:14-19 somites, RNA in situ); 4 more
- nr4a1: (Hatching:Long-pec, RNA in situ); (Pharyngula:High-pec, RNA in situ)
- nr4a2a: (Pharyngula:Prim-5, RNA in situ) PMID:18053265; (Hatching:Long-pec, RNA in situ) PMID:18053265
- nr4a2b: (Larval:Day 5, RNA in situ); (Pharyngula:Prim-5, RNA in situ) PMID:18053265; 7 more
- nr4a3: (Pharyngula:Prim-25, RNA in situ); (Pharyngula:Prim-5, RNA in situ); 5 more
- nr5a1a: (Pharyngula:Prim-5, RNA in situ); (Pharyngula:Prim-25, RNA in situ) PMID:17997606; 6 more
- nr5a1b: (Pharyngula:Prim-25, RNA in situ); (Segmentation:14-19 somites, RNA in situ); 7 more
- nr5a2: (Pharyngula:Prim-15, RNA in situ); (Pharyngula:Prim-25, RNA in situ); 6 more
- nr6a1a: (Pharyngula:Prim-5, RNA in situ) PMID:40610405; (Pharyngula:Prim-5, RNA in situ) PMID:41733738
- nr6a1b: (Pharyngula:Prim-5, RNA in situ) PMID:40610405; (Pharyngula:Prim-5, RNA in situ); 4 more
- nrip1b: (Larval:Day 5, RNA in situ); (Hatching:Long-pec, RNA in situ); 3 more
- nrn1a: (Segmentation:26+ somites, RNA in situ); (Pharyngula:Prim-25, RNA in situ); 3 more
- nrp1a: (Larval:Day 4, RNA in situ) PMID:17251263; (Hatching:Long-pec, RNA in situ) PMID:17251263
- nrp2b: (Segmentation:26+ somites, RNA in situ); (Pharyngula:Prim-25, RNA in situ); 4 more
- nrxn1a: (Pharyngula:Prim-15, RNA in situ) PMID:22516065
- nsg2: (Hatching:Long-pec, RNA in situ) PMID:19760447; (Pharyngula:Prim-5, RNA in situ) PMID:19760447
- ntn1a: (Pharyngula:Prim-5, RNA in situ) PMID:10207138; (Pharyngula:Prim-5, RNA in situ) PMID:16436624; 2 more
- ntn1b: (Segmentation:14-19 somites, RNA in situ) PMID:9152007; (Segmentation:10-13 somites, RNA in situ) PMID:9152007
- ntrk2a: (Pharyngula:Prim-5, RNA in situ) PMID:33391871
- ntrk3a: (Pharyngula:Prim-5, RNA in situ) PMID:25179866
- nucb2b: (Pharyngula:Prim-25, RNA in situ); (Pharyngula:Prim-5, RNA in situ); 3 more
- nudt9: (Segmentation:20-25 somites, RNA in situ); (Pharyngula:Prim-5, RNA in situ); 1 more
- nxph1: (Larval:Day 5, RNA in situ) PMID:23880144
- oc90: (Hatching:Long-pec, RNA in situ) PMID:18000829
- odad1 (outer dynein arm docking complex subunit 1): (Segmentation:26+ somites, RNA in situ); (Pharyngula:Prim-25, RNA in situ); 3 more
- odad4: (Pharyngula:Prim-15, RNA in situ); (Segmentation:26+ somites, RNA in situ); 5 more
- olfm1a: (Pharyngula:Prim-25, RNA in situ); (Pharyngula:High-pec, RNA in situ); 7 more
- olfm1b: (Segmentation:20-25 somites, RNA in situ) PMID:17681890; (Pharyngula:Prim-15, RNA in situ) PMID:17681890; 2 more
- olfm2a: (Segmentation:20-25 somites, RNA in situ); (Segmentation:26+ somites, RNA in situ); 3 more
- olig1: (Pharyngula:Prim-25, RNA in situ) PMID:19425111; (Hatching:Pec-fin, RNA in situ) PMID:18160645; 1 more
- olig2: (Hatching:Long-pec, RNA in situ) PMID:18423594; (Pharyngula:Prim-5, RNA in situ) PMID:22275004; 6 more
- olig3: (Hatching:Long-pec, RNA in situ) PMID:19425111; (Larval:Day 5, RNA in situ) PMID:19425111; 1 more
- olig4: (Pharyngula:Prim-5, RNA in situ) PMID:19425111
- onecut1: (Segmentation:20-25 somites, RNA in situ); (Segmentation:14-19 somites, RNA in situ); 7 more
- onecutl: (Segmentation:26+ somites, RNA in situ); (Pharyngula:Prim-5, RNA in situ); 6 more
- opcml: (Pharyngula:Prim-15, RNA in situ); (Hatching:Long-pec, RNA in situ); 2 more
- opn4xa: (Pharyngula:Prim-5, RNA in situ) PMID:21966429
- oprd1a: (Hatching:Long-pec, RNA in situ) PMID:23226419; (Hatching:Long-pec, RNA in situ) PMID:29301275; 1 more
- oprd1b: (Segmentation:26+ somites, RNA in situ) PMID:18082336; (Hatching:Long-pec, RNA in situ) PMID:18082336; 5 more
- oprl1: (Hatching:Long-pec, RNA in situ) PMID:19460625; (Pharyngula:Prim-5, RNA in situ) PMID:19460625
- oprm1: (Hatching:Long-pec, RNA in situ) PMID:29301275; (Hatching:Long-pec, RNA in situ) PMID:23226419; 2 more
- otpa: (Pharyngula:Prim-15, RNA in situ) PMID:21148001; (Segmentation:14-19 somites, RNA in situ) PMID:17481897; 6 more
- otpb: (Hatching:Long-pec, RNA in situ) PMID:17180684; (Hatching:Long-pec, RNA in situ) PMID:17481897; 15 more
- otx1: (Pharyngula:Prim-25, RNA in situ); (Segmentation:14-19 somites, RNA in situ) PMID:8619954; 12 more
- otx2a: (Pharyngula:Prim-5, RNA in situ) PMID:8619954; (Pharyngula:Prim-5, RNA in situ); 10 more
- otx2b: (Segmentation:20-25 somites, RNA in situ) PMID:29289755; (Segmentation:14-19 somites, RNA in situ) PMID:29289755; 3 more
- otx5: (Segmentation:14-19 somites, RNA in situ) PMID:32555736; (Segmentation:20-25 somites, RNA in situ) PMID:33197427
- oxt: (Hatching:Long-pec, RNA in situ) PMID:18799544
- p4htmb: (Larval:Protruding-mouth, RT-PCR) PMID:20952382
- pabpc1b: (Segmentation:20-25 somites, RNA in situ); (Pharyngula:Prim-15, RNA in situ); 3 more
- pak1: (Segmentation:20-25 somites, RNA in situ); (Pharyngula:Prim-5, RNA in situ); 2 more
- pald1a: (Segmentation:20-25 somites, RNA in situ); (Pharyngula:Prim-5, RNA in situ); 1 more
- panx1a: (Larval:Day 6, immunohistochemistry) PMID:35585187
- parp2: (Hatching:Long-pec, RNA in situ); (Pharyngula:High-pec, RNA in situ)
- pawr: (Pharyngula:Prim-25, RNA in situ); (Segmentation:14-19 somites, RNA in situ); 4 more
- pax2a: (Segmentation:10-13 somites, RNA in situ) PMID:15188426; (Pharyngula:Prim-5, immunohistochemistry) PMID:7946344; 3 more
- pax3a (paired box 3a): (Segmentation:20-25 somites, RNA in situ); (Pharyngula:High-pec, RNA in situ); 6 more
- pax6a: (Segmentation:20-25 somites, RNA in situ); (Segmentation:20-25 somites, RNA in situ) PMID:29289755; 39 more
- pax6b: (Pharyngula:Prim-15, RNA in situ) PMID:21455927; (Pharyngula:Prim-15, RNA in situ); 9 more
- pbx3a (pre-B-cell leukemia homeobox 3a): (Pharyngula:Prim-5, RNA in situ)
- pbxip1b: (Pharyngula:Prim-5, RNA in situ); (Segmentation:26+ somites, RNA in situ); 2 more
- pcbp3 (poly(rC) binding protein 3): (Pharyngula:Prim-5, RNA in situ) PMID:32007595
- pcbp4: (Pharyngula:Prim-5, RNA in situ) PMID:32007595
- pcdh10a: (Pharyngula:Prim-15, RNA in situ); (Pharyngula:Prim-25, RNA in situ); 4 more
- pcdh10b: (Segmentation:14-19 somites, RNA in situ) PMID:18193022; (Pharyngula:Prim-15, RNA in situ) PMID:16261626
- pcdh17: (Pharyngula:Prim-5, RNA in situ) PMID:19616130; (Pharyngula:Prim-5, RNA in situ) PMID:19449025
- pcdh18a: (Segmentation:5-9 somites, RNA in situ) PMID:18468594; (Pharyngula:Prim-5, RNA in situ) PMID:18468594; 3 more
- pcdh18b: (Pharyngula:High-pec, RNA in situ) PMID:18415941
- pcdh19: (Segmentation:14-19 somites, RNA in situ) PMID:19757381
- pcdh7b: (Pharyngula:Prim-25, RNA in situ) PMID:22001682
- pcdh9: (Pharyngula:Prim-5, RNA in situ) PMID:19616130; (Pharyngula:Prim-15, RNA in situ) PMID:19616130; 1 more
- pcna: (Juvenile:Days 45-89, RNA in situ) PMID:19723591
- pcsk1nl (proprotein convertase subtilisin/kexin type 1 inhibitor, like): (Hatching:Long-pec, RNA in situ) PMID:18948394
- pcsk9: (Adult, RNA in situ) PMID:39551948
- pde10a: (Segmentation:20-25 somites, RNA in situ); (Pharyngula:Prim-5, RNA in situ); 3 more
- pdgfaa: (Segmentation:14-19 somites, RNA in situ) PMID:22676467
- pdgfba (platelet derived growth factor subunit Ba): (Segmentation:20-25 somites, RNA in situ); (Segmentation:26+ somites, RNA in situ); 2 more
- pdia8: (Pharyngula:Prim-5, RNA in situ); (Segmentation:20-25 somites, RNA in situ); 1 more
- pdlim1: (Hatching:Long-pec, RNA in situ) PMID:17045553
- pdlim2: (Hatching:Long-pec, RNA in situ) PMID:17045553
- pdlim3a: (Pharyngula:Prim-5, RNA in situ) PMID:17045553; (Pharyngula:Prim-15, RNA in situ) PMID:17045553; 1 more
- pdlim3b: (Hatching:Long-pec, RNA in situ) PMID:17045553; (Pharyngula:Prim-5, RNA in situ) PMID:17045553; 1 more
- pdlim4: (Hatching:Long-pec, RNA in situ) PMID:17045553
- pdlim5a (PDZ and LIM domain 5a): (Hatching:Long-pec, RNA in situ) PMID:17937393
- pdlim7: (Hatching:Long-pec, RNA in situ) PMID:17937393
- pdzd4: (Pharyngula:Prim-25, RNA in situ); (Pharyngula:Prim-15, RNA in situ)
- peli1b: (Pharyngula:Prim-5, RNA in situ) PMID:30716445; (Pharyngula:Prim-25, RNA in situ) PMID:30716445; 1 more
- penka: (Segmentation:26+ somites, RNA in situ); (Pharyngula:High-pec, RNA in situ); 5 more
- penkb: (Hatching:Long-pec, RNA in situ); (Segmentation:26+ somites, RNA in situ); 5 more
- perp: (Pharyngula:Prim-5, RNA in situ) PMID:15529176
- phactr3b: (Pharyngula:High-pec, RNA in situ); (Larval:Day 5, RNA in situ); 1 more
- phlda1: (Pharyngula:Prim-25, RNA in situ); (Segmentation:26+ somites, RNA in situ); 3 more
- phox2bb (paired like homeobox 2Bb): (Pharyngula:Prim-5, RNA in situ) PMID:18071029; (Hatching:Long-pec, RNA in situ) PMID:18071029
- pigh: (Hatching:Long-pec, RNA in situ); (Pharyngula:Prim-25, RNA in situ); 5 more
- pik3c2a (phosphatidylinositol-4-phosphate 3-kinase, catalytic subunit type 2 alpha): (Pharyngula:Prim-15, RNA in situ); (Hatching:Long-pec, RNA in situ); 2 more
- pik3ip1: (Larval:Day 5, RNA in situ)
- pik3r3b: (Segmentation:26+ somites, RNA in situ); (Pharyngula:Prim-15, RNA in situ); 3 more
- pin1: (Hatching:Long-pec, RNA in situ) PMID:28426725; (Adult, immunohistochemistry) PMID:28426725; 3 more
- pink1: (Adult, immunohistochemistry) PMID:20600915
- pinx1: (Segmentation:14-19 somites, RNA in situ)
- pitx2: (Segmentation:20-25 somites, RNA in situ) PMID:12702646; (Segmentation:20-25 somites, RNA in situ) PMID:10903181; 17 more
- pitx3: (Larval:Protruding-mouth, RNA in situ) PMID:18053265; (Larval:Day 4, RNA in situ) PMID:18053265; 15 more
- piwil1: (Pharyngula:Prim-5, RNA in situ) PMID:14516689
- pkma: (Pharyngula:Prim-25, RNA in situ); (Pharyngula:Prim-15, RNA in situ)
- pla1a: (Pharyngula:Prim-15, RNA in situ); (Pharyngula:High-pec, RNA in situ); 5 more
- plcxd3: (Pharyngula:Prim-25, RNA in situ); (Hatching:Long-pec, RNA in situ); 5 more
- plekhg4: (Segmentation:14-19 somites, RNA in situ); (Pharyngula:Prim-15, RNA in situ); 1 more
- plekhh1: (Segmentation:20-25 somites, RNA in situ); (Pharyngula:Prim-25, RNA in situ); 5 more
- plp1a: (Larval:Days 21-29, RNA in situ) PMID:16289898
- plp1b: (Larval:Days 21-29, RNA in situ) PMID:16289898
- plppr2a: (Pharyngula:Prim-25, RNA in situ); (Pharyngula:Prim-15, RNA in situ)
- plxna4: (Pharyngula:Prim-15, RNA in situ) PMID:16168718; (Pharyngula:High-pec, RNA in situ); 4 more
- pomgnt2: (Segmentation:26+ somites, RNA in situ); (Pharyngula:Prim-5, RNA in situ); 2 more
- porcn: (Segmentation:14-19 somites, RNA in situ) PMID:22357957
- pou3f1: (Hatching:Long-pec, RNA in situ); (Pharyngula:High-pec, RNA in situ); 7 more
- pou3f2a: (Hatching:Long-pec, RNA in situ) PMID:26833329; (Pharyngula:Prim-5, RNA in situ) PMID:26833329
- pou3f2b: (Segmentation:20-25 somites, RNA in situ); (Pharyngula:High-pec, RNA in situ); 8 more
- pou3f3a (POU class 3 homeobox 3a): (Segmentation:26+ somites, RNA in situ); (Segmentation:20-25 somites, RNA in situ); 6 more
- pou3f3b: (Segmentation:14-19 somites, RNA in situ) PMID:1417821; (Pharyngula:Prim-5, RNA in situ) PMID:1417821
- ppargc1a: (Segmentation:26+ somites, RNA in situ); (Pharyngula:Prim-15, RNA in situ); 6 more
- ppat: (Pharyngula:Prim-5, RNA in situ); (Segmentation:20-25 somites, RNA in situ); 1 more
- ppm1e: (Hatching:Long-pec, RNA in situ) PMID:17169323
- ppp1r14ab: (Larval:Day 5, RNA in situ)
- ppp3cb: (Pharyngula:Prim-5, RNA in situ) PMID:20652955; (Larval:Protruding-mouth, RNA in situ) PMID:20652955
- ppp3cca: (Pharyngula:Prim-25, RNA in situ); (Segmentation:20-25 somites, RNA in situ); 3 more
- ppp3ccb: (Hatching:Long-pec, RNA in situ) PMID:20652955; (Pharyngula:Prim-5, RNA in situ) PMID:20652955
- ppp3r1a: (Pharyngula:Prim-5, RNA in situ) PMID:20652955; (Hatching:Long-pec, RNA in situ) PMID:20652955; 1 more
- ppp3r1b: (Hatching:Long-pec, RNA in situ) PMID:20652955; (Pharyngula:Prim-5, RNA in situ) PMID:20652955; 1 more
- pprc1: (Hatching:Long-pec, RNA in situ); (Pharyngula:Prim-15, RNA in situ); 2 more
- prdm12b: (Hatching:Long-pec, RNA in situ) PMID:24631215; (Hatching:Long-pec, RNA in situ); 9 more
- prdm16: (Segmentation:14-19 somites, RNA in situ) PMID:18231586; (Pharyngula:Prim-5, RNA in situ) PMID:18231586
- prdx1 (peroxiredoxin 1): (Segmentation:14-19 somites, RNA in situ)
- prdx2: (Pharyngula:High-pec, RNA in situ); (Hatching:Long-pec, RNA in situ)
- prickle2b: (Hatching:Long-pec, RNA in situ); (Pharyngula:Prim-25, RNA in situ); 5 more
- prkaa1: (Pharyngula:Prim-5, RNA in situ); (Segmentation:20-25 somites, RNA in situ); 5 more
- prkcaa: (Hatching:Long-pec, RNA in situ); (Larval:Day 5, RNA in situ); 1 more
- prkcda: (Larval:Day 5, RNA in situ)
- prnprs3: (Pharyngula:Prim-15, RNA in situ) PMID:19278297
- prox1a: (Pharyngula:High-pec, RNA in situ); (Hatching:Long-pec, immunohistochemistry) PMID:19948062; 1 more
- prr12a: (Hatching:Long-pec, RNA in situ) PMID:38674426
- prr12b: (Pharyngula:Prim-5, RNA in situ) PMID:38674426
- prr18: (Segmentation:26+ somites, RNA in situ); (Segmentation:20-25 somites, RNA in situ); 5 more
- prtga: (Pharyngula:Prim-5, RNA in situ) PMID:16881056; (Pharyngula:Prim-15, RNA in situ) PMID:16881056
- prtgb: (Segmentation:20-25 somites, RNA in situ) PMID:16881056; (Pharyngula:Prim-5, RNA in situ) PMID:16881056
- prune2: (Larval:Day 4, RNA in situ) PMID:28300657; (Larval:Protruding-mouth, RNA in situ) PMID:28300657; 3 more
- ptch2: (Pharyngula:Prim-15, RNA in situ) PMID:20122919; (Pharyngula:Prim-15, RNA in situ) PMID:16452095; 2 more
- ptenb: (Segmentation:14-19 somites, RNA in situ) PMID:16193492
- pth2: (Hatching:Long-pec, RNA in situ)
- pth4: (Pharyngula:Prim-5, RNA in situ) PMID:28148780; (Hatching:Long-pec, RNA in situ) PMID:28148780
- ptmaa: (Segmentation:20-25 somites, RNA in situ) PMID:18351673; (Pharyngula:Prim-5, RNA in situ) PMID:18351673
- ptp4a1: (Pharyngula:Prim-5, RNA in situ) PMID:23641863
- ptprn2: (Pharyngula:Prim-5, RNA in situ) PMID:11206415
- ptprn2l (protein tyrosine phosphatase receptor type N2, like): (Pharyngula:Prim-25, RNA in situ); (Segmentation:14-19 somites, RNA in situ); 6 more
- ptprna: (Pharyngula:Prim-5, RNA in situ) PMID:11206415
- ptprz1b (protein tyrosine phosphatase receptor type Z1b): (Segmentation:26+ somites, RNA in situ); (Segmentation:14-19 somites, RNA in situ); 2 more
- pvrl2l: (Pharyngula:Prim-15, RNA in situ); (Pharyngula:Prim-25, RNA in situ)
- pwp2h (PWP2 small subunit processome component): (Pharyngula:High-pec, RNA in situ); (Hatching:Long-pec, RNA in situ)
- qars1 (glutaminyl-tRNA synthetase 1): (Larval:Protruding-mouth, RNA in situ) PMID:34872004; (Pharyngula:Prim-5, RNA in situ) PMID:34872004; 2 more
- qki2: (Pharyngula:Prim-25, RNA in situ); (Segmentation:26+ somites, RNA in situ); 5 more
- qkia: (Pharyngula:High-pec, RNA in situ); (Hatching:Long-pec, RNA in situ); 2 more
- qkib: (Pharyngula:Prim-5, RNA in situ) PMID:26727370
- qsox1: (Segmentation:14-19 somites, RNA in situ)
- rab11fip4a: (Segmentation:14-19 somites, RNA in situ) PMID:16457799; (Pharyngula:Prim-15, RNA in situ) PMID:16457799
- rab14: (Pharyngula:Prim-15, RNA in situ); (Segmentation:26+ somites, RNA in situ); 3 more
- rab3c: (Pharyngula:Prim-5, RNA in situ) PMID:18055165
- rab6bb: (Hatching:Long-pec, RNA in situ); (Larval:Day 5, RNA in situ); 6 more
- rad21a: (Juvenile:Days 45-89, RNA in situ) PMID:19723591
- raly: (Pharyngula:Prim-15, RNA in situ); (Pharyngula:High-pec, RNA in situ); 2 more
- rarab: (Pharyngula:Prim-5, RNA in situ) PMID:16455309; (Segmentation:14-19 somites, RNA in situ); 3 more
- rargb (retinoic acid receptor, gamma b): (Segmentation:14-19 somites, RNA in situ) PMID:17195188; (Segmentation:10-13 somites, RNA in situ) PMID:17195188
- rars1: (Larval:Protruding-mouth, RNA in situ) PMID:34872004; (Hatching:Long-pec, RNA in situ) PMID:34872004; 2 more
- rasd4: (Pharyngula:Prim-5, RNA in situ); (Segmentation:26+ somites, RNA in situ); 5 more
- rasgef1ba: (Pharyngula:Prim-25, RNA in situ); (Segmentation:20-25 somites, RNA in situ); 7 more
- rasl11b: (Pharyngula:High-pec, RNA in situ); (Hatching:Long-pec, RNA in situ)
- rassf2a: (Pharyngula:Prim-15, RNA in situ); (Pharyngula:Prim-25, RNA in situ); 1 more
- rax: (Segmentation:10-13 somites, RNA in situ) PMID:10473141; (Segmentation:14-19 somites, RNA in situ) PMID:10473141; 1 more
- rbp5 (retinol binding protein 1a, cellular): (Pharyngula:Prim-15, RNA in situ); (Pharyngula:Prim-25, RNA in situ); 1 more
- rcor2: (Hatching:Long-pec, RNA in situ); (Pharyngula:High-pec, RNA in situ)
- recql (RecQ helicase-like): (Segmentation:14-19 somites, RNA in situ)
- reln: (Larval:Protruding-mouth, RNA in situ) PMID:22364494; (Hatching:Long-pec, RNA in situ) PMID:22364494
- ret: (Hatching:Long-pec, RNA in situ) PMID:14660438
- rfx2: (Pharyngula:Prim-25, RNA in situ); (Pharyngula:Prim-15, RNA in situ); 4 more
- rfx4: (Segmentation:14-19 somites, RNA in situ) PMID:29243319; (Segmentation:10-13 somites, RNA in situ) PMID:29243319; 1 more
- rgcc: (Pharyngula:Prim-15, RNA in situ); (Segmentation:26+ somites, RNA in situ); 5 more
- rgmd: (Segmentation:26+ somites, RNA in situ); (Segmentation:20-25 somites, RNA in situ); 2 more
- rgs4: (Hatching:Long-pec, RNA in situ) PMID:23052218; (Pharyngula:Prim-25, RNA in situ); 7 more
- rhbdl3 (rhomboid, veinlet-like 3 (Drosophila)): (Pharyngula:Prim-25, RNA in situ); (Segmentation:26+ somites, RNA in situ); 3 more
- rhoab: (Larval:Protruding-mouth, RNA in situ) PMID:16019189; (Larval:Day 4, RNA in situ) PMID:16019189
- rhoua: (Segmentation:20-25 somites, RNA in situ); (Segmentation:26+ somites, RNA in situ); 1 more
- rhpn2: (Pharyngula:Prim-5, RNA in situ); (Pharyngula:Prim-15, RNA in situ); 5 more
- rnasel1: (Pharyngula:Prim-5, RNA in situ) PMID:18852033
- rnd3a: (Segmentation:14-19 somites, RNA in situ)
- rnf152: (Segmentation:14-19 somites, RNA in situ) PMID:29276941
- rnf41: (Pharyngula:Prim-5, RNA in situ) PMID:21596016
- robo1: (Segmentation:26+ somites, RNA in situ) PMID:18061159
- robo2: (Pharyngula:Prim-25, RNA in situ) PMID:19605629; (Pharyngula:Prim-5, RNA in situ) PMID:19605629
- robo3: (Hatching:Long-pec, RNA in situ); (Segmentation:26+ somites, RNA in situ); 7 more
- robo4: (Segmentation:26+ somites, RNA in situ); (Hatching:Long-pec, RNA in situ); 7 more
- rogdi: (Pharyngula:Prim-25, RNA in situ); (Pharyngula:Prim-15, RNA in situ)
- roraa: (Pharyngula:Prim-25, RNA in situ) PMID:17997606
- rorab: (Larval:Protruding-mouth, RNA in situ) PMID:17374568; (Segmentation:14-19 somites, RNA in situ) PMID:17374568; 2 more
- rorb: (Larval:Protruding-mouth, RNA in situ) PMID:17374568; (Pharyngula:Prim-5, RNA in situ) PMID:17374568; 1 more
- rorca (RAR-related orphan receptor C a): (Hatching:Long-pec, RNA in situ); (Pharyngula:High-pec, RNA in situ)
- rorcb: (Pharyngula:Prim-15, RNA in situ); (Segmentation:14-19 somites, RNA in situ); 4 more
- rprml: (Larval:Protruding-mouth, RNA in situ) PMID:29636669

Structure: diencephalon
The more posterior and ventral of two forebrain neuromeres, the other being the telencephalon; major derivatives are the eye cups, the brain pretectal region, the thalamus, hypothalamus, and epithalamus (including the habenula and epiphysis).
Identifier: ZFA:0000101
Parent terms: is a anatomical entity; is a multi-tissue structure; part of forebrain
Child terms with annotated genes: hypothalamus (619); hypophysis (248); optic stalk (94); third ventricle (62); synencephalon (72); diencephalic white matter (142); pretectum (113); preoptic area (246); epithalamus (811); caudal tuberculum (252); floor plate diencephalic region (11); thalamus (333); roof plate diencephalic region (4); diencephalic nucleus (263); diencephalic efferent neurons to the lateral line (1); ventro-rostral cluster (29)
